Gene list: GOBP_HOMOLOGOUS_CHROMOSOME_SEGREGATION
Species: Mus musculus
Database: MSigDB 2026.2.Mm, GO biological process
Description: homologous chromosome segregation
Exact source: GO:0045143

Members (82):
- 1700028K03Rik (RIKEN cDNA 1700028K03 gene)
- 4930447C04Rik (RIKEN cDNA 4930447C04 gene)
- Ago4 (argonaute RISC catalytic subunit 4)
- Ankrd31 (ankyrin repeat domain 31)
- Atm (ataxia telangiectasia mutated)
- Bag6 (BCL2-associated athanogene 6)
- BC005624 (cDNA sequence BC005624)
- Bend2 (BEN domain containing 2)
- Brca2 (breast cancer 2, early onset)
- Brip1 (BRCA1 interacting protein C-terminal helicase 1)
- Ccnb1ip1 (cyclin B1 interacting protein 1)
- Ccne1 (cyclin E1)
- Ccne2 (cyclin E2)
- Cep63 (centrosomal protein 63)
- Cpeb1 (cytoplasmic polyadenylation element binding protein 1)
- Dmc1 (DNA meiotic recombinase 1)
- Ehmt2 (euchromatic histone lysine N-methyltransferase 2)
- Espl1 (extra spindle pole bodies 1, separase)
- Fancd2 (Fanconi anemia, complementation group D2)
- Fbxo47 (F-box protein 47)
- Fmn2 (formin 2)
- Haspin (histone H3 associated protein kinase)
- Hormad1 (HORMA domain containing 1)
- Hormad2 (HORMA domain containing 2)
- Iho1 (interactor of HORMAD1 1)
- Kash5 (KASH domain containing 5)
- Mael (maelstrom spermatogenic transposon silencer)
- Majin (membrane anchored junction protein)
- Mcmdc2 (minichromosome maintenance domain containing 2)
- Mei1 (meiotic double-stranded break formation protein 1)
- Mei4 (meiotic double-stranded break formation protein 4)
- Meikin (meiotic kinetochore factor)
- Meiob (meiosis specific with OB domains)
- Meioc (meiosis specific with coiled-coil domain)
- Mlh1 (mutL homolog 1)
- Mlh3 (mutL homolog 3)
- Mnd1 (meiotic nuclear divisions 1)
- Morc2b (microrchidia 2B)
- Mre11a (MRE11A homolog A, double strand break repair nuclease)
- Msh4 (mutS homolog 4)
- Msh5 (mutS homolog 5)
- Ndc1 (NDC1 transmembrane nucleoporin)
- Plk1 (polo like kinase 1)
- Prdm9 (PR domain containing 9)
- Psmc3ip (proteasome (prosome, macropain) 26S subunit, ATPase 3, interacting protein)
- Pttg1 (pituitary tumor-transforming gene 1)
- Rad21l (RAD21-like (S. pombe))
- Rec8 (REC8 meiotic recombination protein)
- Redic1 (regulator of DNA class I crossover intermediates 1)
- Rnf212 (ring finger protein 212)
- Rnf212b (ring finger protein 212B)
- Sgo1 (shugoshin 1)
- Sgo2a (shugoshin 2A)
- Sgo2b (shugoshin 2B)
- Shoc1 (shortage in chiasmata 1)
- Sirt7 (sirtuin 7)
- Skp1 (S-phase kinase-associated protein 1)
- Spata22 (spermatogenesis associated 22)
- Spdya (speedy/RINGO cell cycle regulator family, member A)
- Spidr (scaffolding protein involved in DNA repair)
- Spo11 (SPO11 initiator of meiotic double stranded breaks)
- Stag3 (STAG3 cohesin complex component)
- Sun1 (Sad1 and UNC84 domain containing 1)
- Syce1 (synaptonemal complex central element protein 1)
- Syce1l (synaptonemal complex central element protein 1 like)
- Syce2 (synaptonemal complex central element protein 2)
- Syce3 (synaptonemal complex central element protein 3)
- Sycp1 (synaptonemal complex protein 1)
- Sycp3 (synaptonemal complex protein 3)
- Syde1 (synapse defective 1, Rho GTPase, homolog 1 (C. elegans))
- Terb1 (telomere repeat binding bouquet formation protein 1)
- Terb2 (telomere repeat binding bouquet formation protein 2)
- Terf1 (telomeric repeat binding factor 1)
- Tex11 (testis expressed gene 11)
- Tex12 (testis expressed 12)
- Tex15 (testis expressed gene 15 meiosis and synapsis associated)
- Tex19.1 (testis expressed gene 19.1)
- Trip13 (thyroid hormone receptor interactor 13)
- Ube2b (ubiquitin-conjugating enzyme E2B)
- Wapl (WAPL cohesin release factor)
- Zcwpw1 (zinc finger, CW type with PWWP domain 1)
- Zwint (ZW10 interactor)
